Organism: Bos taurus
Source: Gene Ontology annotations
Aspect: biological process
Evidence codes: IEA electronic annotation; ISS sequence or structural similarity

Genes annotated directly (4):
- CLDN2 (claudin 2): involved in, ISS
- CLDN15 (claudin 15): involved in, IEA; ISS
- ENPP7 (ectonucleotide pyrophosphatase/phosphodiesterase 7): involved in, IEA
- A0A3Q1M3R3: involved in, IEA

Further genes annotated to more specific terms (2):
SOAT2, LPCAT3

GO term: regulation of intestinal lipid absorption
Any process that modulates the frequency, rate or extent of intestinal lipid absorption.
Identifier: GO:1904729
Parent terms: is a regulation of intestinal absorption
Regulates: regulates intestinal lipid absorption
Child terms with annotated genes: regulation of intestinal cholesterol absorption (3); positive regulation of intestinal lipid absorption (3)
